Asterias rubens: curated Gene Ontology annotations
Source: UniProt-GOA
Evidence codes: EXP inferred from experiment; ISS sequence or structural similarity

CMP-N-acetylneuraminate monooxygenase activity (molecular function, GO:0030338)
- cnh (Cytidine monophosphate-N-acetylneuraminic acid hydroxylase): enables, EXP PMID:11589708

DNA-binding transcription factor activity, RNA polymerase II-specific (molecular function, GO:0000981)
- MYC (Myc protein): enables, ISS

protein-containing complex binding (molecular function, GO:0044877)
- P02286 (Histone H2B, gonadal): enables, ISS (has input NuA4 histone acetyltransferase complex)
